GO term: nuclear membrane fusion involved in karyogamy
Species: Nakaseomyces glabratus CBS 138
Database: Gene Ontology annotations
Description: The joining of 2 or more lipid bilayer membranes that surround the nucleus during the creation of a single nucleus from multiple nuclei.
Identifier: GO:0048288
Parent terms: is a nuclear membrane fusion; part of karyogamy
Aspect: biological process
Evidence codes: IEA electronic annotation

Genes annotated directly (1):
- CAGL0F06589g: acts upstream of or within, IEA
